AGER -> CREB/SP1 Signaling
Homo sapiens, Enrichr library Elsevier Pathway Collection

Set type: genes taking part in a curated pathway
Resource: http://www.transgene.ru/disease-pathways/

Genes (17):
- AGER (advanced glycosylation end-product specific receptor)
- CDC42 (cell division cycle 42)
- CREB1 (cAMP responsive element binding protein 1)
- HMGB1 (high mobility group box 1)
- KRAS (KRas proto-oncogene, GTPase)
- MAP2K1 (mitogen-activated protein kinase kinase 1)
- MAP2K2 (mitogen-activated protein kinase kinase 2)
- MAP3K1 (mitogen-activated protein kinase kinase kinase 1)
- MAPK1 (mitogen-activated protein kinase 1)
- MAPK3 (mitogen-activated protein kinase 3)
- RAC1 (Rac family small GTPase 1)
- RAF1 (Raf-1 proto-oncogene, serine/threonine kinase)
- S100A1 (S100 calcium binding protein A1)
- S100B (S100 calcium binding protein B)
- S100P (S100 calcium binding protein P)
- SP1 (Sp1 transcription factor)
- TTR (transthyretin)
